GO term: 25-hydroxycholecalciferol-24-hydroxylase activity
Species: Rattus norvegicus
Database: Gene Ontology annotations
Description: Catalysis of the hydroxylation of C-24 of 25-hydroxycholecalciferol (25-hydroxyvitamin D3) to form 24(R),25-dihydroxycholecalciferol.
Identifier: GO:0008403
Synonyms: 25-hydroxyvitamin D3 24-hydroxylase activity
Parent terms: is a oxidoreductase activity, acting on paired donors, with incorporation or reduction of molecular oxygen; is a vitamin D 24-hydroxylase activity
Aspect: molecular function
Evidence codes: EXP inferred from experiment; IBA biological aspect of ancestor; IDA direct assay; IEA electronic annotation; ISO sequence orthology; TAS traceable author statement

Genes annotated directly (1):
- Cyp24a1 (cytochrome P450, family 24, subfamily a, polypeptide 1): enables, IDA PMID:10231362; TAS PMID:12372434; IDA PMID:1991512; EXP PMID:2026586; 3 more
